Organism: Saccharomyces cerevisiae
Source: TFLink, small-scale evidence

Targets (46):
- CIT3 (citrate (Si)-synthase CIT3): experimental interaction detection [Yeastract]; PMID 21119627, 20393576, 24170807
- GND1 (phosphogluconate dehydrogenase (decarboxylating) GND1): experimental interaction detection [Yeastract]; PMID 21119627, 20393576, 24170807
- PGK1 (phosphoglycerate kinase): array technology/partial DNA sequence identification by hybridization,enzymatic study,experimental interaction detection [Yeastract]; PMID 21119627, 20385592, 24170807, 3025612, 15645478, 20393576
- DET1 (acid phosphatase DET1): reverse transcription pcr [Yeastract]; PMID 27190003, 24170807
- TDH1 (glyceraldehyde-3-phosphate dehydrogenase (phosphorylating) TDH1): array technology/partial DNA sequence identification by hybridization,experimental interaction detection [Yeastract]; PMID 21119627, 20385592, 24170807, 15645478, 20393576
- SOR1 (L-iditol 2-dehydrogenase SOR1): reverse transcription pcr [Yeastract]; PMID 15645478, 24170807
- IDH1 (isocitrate dehydrogenase (NAD(+)) IDH1): experimental interaction detection [Yeastract]; PMID 21119627, 20393576, 24170807
- PDX1 (Pdx1p): reverse transcription pcr [Yeastract]; PMID 27190003, 24170807
- GCR1 (transcription regulator GCR1): array technology/partial DNA sequence identification by hybridization,reverse transcription pcr,tag visualisation by enzyme assay [Yeastract]; PMID 21119627, 20385592, 24170807, 15789351, 20393576
- PYC1 (pyruvate carboxylase 1): chromatin immunoprecipitation array,experimental interaction detection [Yeastract]; PMID 15343339, 21119627, 20393576, 24170807
- HXT4 (hexose transporter HXT4): tag visualisation by enzyme assay [Yeastract]; PMID 10455229, 24170807
- TAL1 (sedoheptulose-7-phosphate:D-glyceraldehyde-3-phosphate transaldolase TAL1): array technology/partial DNA sequence identification by hybridization,experimental interaction detection [Yeastract]; PMID 21119627, 20385592, 20393576, 24170807
- CDC19 (pyruvate kinase CDC19): array technology/partial DNA sequence identification by hybridization,chromatin immunoprecipitation array,experimental interaction detection,primer extension assay,reverse transcription pcr [Yeastract]; PMID 11333224, 21119627, 15343339, 20385592, 15789351, 24170807 and 2 more
- ACO1 (aconitate hydratase ACO1): array technology/partial DNA sequence identification by hybridization,experimental interaction detection,reverse transcription pcr [Yeastract]; PMID 15645478, 20393576, 24170807
- FBA1 (fructose-bisphosphate aldolase FBA1): array technology/partial DNA sequence identification by hybridization,chromatin immunoprecipitation array,experimental interaction detection,reverse transcription pcr [Yeastract]; PMID 21119627, 12399584, 15343339, 20385592, 27190003, 24170807 and 2 more
- SDH4 (succinate dehydrogenase membrane anchor subunit SDH4): array technology/partial DNA sequence identification by hybridization,reverse transcription pcr [Yeastract]; PMID 20385592, 15645478, 24170807
- HAP1 (Hap1p): reverse transcription pcr [Yeastract]; PMID 15645478, 24170807
- ENO1 (phosphopyruvate hydratase ENO1): array technology/partial DNA sequence identification by hybridization,experimental interaction detection,northern blot,primer extension assay,tag visualisation by enzyme assay [Yeastract]; PMID 11333224, 21119627, 20385592, 2247062, 15789351, 24170807 and 2 more
- HXK1 (hexokinase 1): experimental interaction detection [Yeastract]; PMID 21119627, 20393576, 24170807
- GPD1 (glycerol-3-phosphate dehydrogenase (NAD(+)) GPD1): array technology/partial DNA sequence identification by hybridization,experimental interaction detection [Yeastract]; PMID 21119627, 20385592, 24170807, 15645478, 20393576
- TKL1 (transketolase TKL1): experimental interaction detection [Yeastract]; PMID 21119627, 20393576, 24170807
- PDC1 (indolepyruvate decarboxylase 1): chromatin immunoprecipitation array,experimental interaction detection [Yeastract]; PMID 15343339, 21119627, 20393576, 24170807
- ELP4 (Elongator subunit ELP4): reverse transcription pcr [Yeastract]; PMID 15645478, 24170807
- TPI1 (triose-phosphate isomerase TPI1): array technology/partial DNA sequence identification by hybridization,enzymatic study,experimental interaction detection,reverse transcription pcr [Yeastract]; PMID 21119627, 20385592, 27190003, 24170807, 3025612, 15645478 and 1 more
- KGD2 (dihydrolipoyl transsuccinylase): array technology/partial DNA sequence identification by hybridization,experimental interaction detection [Yeastract]; PMID 21119627, 20385592, 20393576, 24170807
- SIP4 (Sip4p): reverse transcription pcr [Yeastract]; PMID 15645478, 24170807
- IKI1 (Elongator subunit IKI1): reverse transcription pcr [Yeastract]; PMID 15645478, 24170807
- PRI2 (DNA primase subunit PRI2): reverse transcription pcr [Yeastract]; PMID 27190003, 24170807
- ENO2 (phosphopyruvate hydratase ENO2): array technology/partial DNA sequence identification by hybridization,chromatin immunoprecipitation array,experimental interaction detection,primer extension assay [Yeastract]; PMID 11333224, 21119627, 15343339, 20385592, 24170807, 15645478 and 1 more
- MDH1 (malate dehydrogenase MDH1): array technology/partial DNA sequence identification by hybridization,experimental interaction detection [Yeastract]; PMID 21119627, 20385592, 20393576, 24170807
- CIT1 (citrate (Si)-synthase CIT1): array technology/partial DNA sequence identification by hybridization,experimental interaction detection [Yeastract]; PMID 21119627, 20385592, 24170807, 15645478, 20393576
- ZWF1 (glucose-6-phosphate dehydrogenase): enzymatic study [Yeastract]; PMID 3025612, 24170807
- HAP5 (Hap5p): reverse transcription pcr [Yeastract]; PMID 15645478, 24170807
- FUM1 (fumarase FUM1): experimental interaction detection [Yeastract]; PMID 21119627, 20393576, 24170807
- PGI1 (glucose-6-phosphate isomerase): array technology/partial DNA sequence identification by hybridization,chromatin immunoprecipitation array,experimental interaction detection [Yeastract]; PMID 21119627, 12399584, 15343339, 20385592, 24170807, 15645478 and 1 more
- ADH1 (alcohol dehydrogenase ADH1): array technology/partial DNA sequence identification by hybridization,chromatin immunoprecipitation array,experimental interaction detection [Yeastract]; PMID 21119627, 12399584, 15343339, 20385592, 24170807, 15645478 and 1 more
- HAP4 (transcription factor HAP4): array technology/partial DNA sequence identification by hybridization,reverse transcription pcr [Yeastract]; PMID 21119627, 15645478, 20393576, 24170807
- GPM1 (phosphoglycerate mutase GPM1): array technology/partial DNA sequence identification by hybridization,chromatin immunoprecipitation array,experimental interaction detection,reverse transcription pcr [Yeastract]; PMID 21119627, 12399584, 15343339, 20385592, 27190003, 24170807 and 2 more
- HAP2 (transcription activator HAP2): reverse transcription pcr [Yeastract]; PMID 15645478, 24170807
- SDL1 (pseudo): reverse transcription pcr [Yeastract]; PMID 15645478, 24170807
- GLK1 (glucokinase): array technology/partial DNA sequence identification by hybridization,experimental interaction detection [Yeastract]; PMID 21119627, 20385592, 24170807, 15645478, 20393576
- TDH3 (glyceraldehyde-3-phosphate dehydrogenase (phosphorylating) TDH3): array technology/partial DNA sequence identification by hybridization,chromatin immunoprecipitation array,reverse transcription pcr [Yeastract]; PMID 12399584, 15343339, 20385592, 27190003, 24170807, 15645478
- MPE1 (cleavage polyadenylation factor subunit MPE1): reverse transcription pcr [Yeastract]; PMID 27190003, 24170807
- TDH2 (glyceraldehyde-3-phosphate dehydrogenase (phosphorylating) TDH2): array technology/partial DNA sequence identification by hybridization,chromatin immunoprecipitation array,experimental interaction detection [Yeastract]; PMID 21119627, 12399584, 15343339, 20385592, 24170807, 15645478 and 1 more
- ALD6 (aldehyde dehydrogenase (NADP(+)) ALD6): array technology/partial DNA sequence identification by hybridization,experimental interaction detection [Yeastract]; PMID 21119627, 20385592, 20393576, 24170807
- SDH1 (succinate dehydrogenase flavoprotein subunit SDH1): reverse transcription pcr [Yeastract]; PMID 15645478, 24170807

Transcription factor: GCR2 (Gcr2p)
